# PMC5693031 F7

Organism: Homo sapiens
Source: Enrichr library PFOCR Pathways 2023
Set type: genes read from a pathway figure of a published paper
Resource: https://pfocr.wikipathways.org/

Genes (9):
- CASK (calcium/calmodulin dependent serine protein kinase)
- CDC42 (cell division cycle 42)
- CDK4 (cyclin dependent kinase 4)
- ERBB2 (erb-b2 receptor tyrosine kinase 2)
- MAGI2 (membrane associated guanylate kinase, WW and PDZ domain containing 2)
- PATJ (PATJ crumbs cell polarity complex component)
- PTEN (phosphatase and tensin homolog)
- RAB13 (RAB13, member RAS oncogene family)
- RAB3B (RAB3B, member RAS oncogene family)

Study: PMC5693031
